# c-Kit-IN-3

Organism: Homo sapiens
Source: Probes & Drugs

Targets (7):
- RET (ret proto-oncogene): biochemical pActivity 7.47
- KIT (KIT proto-oncogene, receptor tyrosine kinase): inhibitor; biochemical pActivity 8.4; cellular pActivity 7.96
- CSF1R (colony stimulating factor 1 receptor): inhibitor; biochemical pActivity 7.74
- PDGFRA (platelet derived growth factor receptor alpha): inhibitor; biochemical pActivity 7.6
- PDGFRB (platelet derived growth factor receptor beta): inhibitor; biochemical pActivity 7.01
- DDR1 (discoidin domain receptor tyrosine kinase 1): inhibitor; biochemical pActivity 6.87
- FLT4 (fms related receptor tyrosine kinase 4): inhibitor; biochemical pActivity 6.92
